Bhlhe41 (basic helix-loop-helix family, member e41)
Mus musculus, RegNetwork

Targets (11):
Bhlhe41 Btrc Clock Cry1 Cry2 Csnk1e Gsk3b Myod1 Per2 Sp1 Tcf3
